Organism: Macaca mulatta
Source: Gene Ontology annotations
Aspect: biological process
Evidence codes: IEA electronic annotation

Genes annotated directly: involved in, IEA (5):
SLC16A3 SLC5A12 SLC16A8 SLC16A7 SLC16A1

GO term: lactate transmembrane transport
The process in which lactate is transported across a membrane. Lactate is 2-hydroxypropanoate, CH3-CHOH-COOH; L(+)-lactate is formed by anaerobic glycolysis in animal tissues, and DL-lactate is found in sour milk, molasses and certain fruit juices.
Identifier: GO:0035873
Synonyms: lactate membrane transport
Parent terms: is a lactate transport; is a carboxylic acid transmembrane transport
Child terms with annotated genes: plasma membrane lactate transport (2)
